# inositol-1,4,5-trisphosphate 5-phosphatase activity

Organism: Nakaseomyces glabratus CBS 138
Source: Gene Ontology annotations
Aspect: molecular function
Evidence codes: IEA electronic annotation

Catalysis of the reaction: 1D-myo-inositol 1,4,5-trisphosphate + H2O = 1D-myo-inositol 1,4-bisphosphate + phosphate.

Genes annotated directly (1):
- INP53 (INP53): enables, IEA

Identifier: GO:0052658
Parent terms: is a inositol-polyphosphate 5-phosphatase activity
